Organism: Homo sapiens
Source: ChEA3, Enrichr query co-occurrence library
Content: the 300 genes that most often appear with the factor in gene lists submitted for enrichment analysis

Co-occurring genes (299):
DLX1, EGR1, ID1, BHLHE40, ID3, FOS, DLX5, ID2, AURKB, EGR2, JUN, GATD3, ATF3, ID4, EGR3, DDIT4, NR4A2, FOSB, SOX9, GDF15, DUSP6, THBS1, DUSP12, PTGS2, CCN2,
MAFB, DUSP4, GADD45B, LHX2, NR2F2, IER3, CELSR1, HOOK2, NR2F1, NCOA3, HEY1, KLF4, BTG2, DUSP5, CCN1, SOX11, IGFBP5, IGFBP3, CDKN1A, NPPC, DLEC1, FOXC1, CYP1B1, JUNB, RND3,
SOX4, LRIG1, BDNF, SMAD7, FST, OSER1, PHLDA1, MRTFA, NR4A1, GATA3, TINAGL1, ADM, MYC, CXCR4, SGK1, SERPINE1, MSX1, MEIS2, PXDN, TIMP3, GATA2, SERPINB8, FOXD1, NELL2, NPTX1,
PTP4A3, SLC7A11, KLF5, LPAR1, EFNB2, GADD45A, INHBA, HHAT, BMP2, JAG1, MSX2, FOSL1, PAX6, GAD1, ZIC2, DDR2, SOX2, TWIST1, TNC, TFAP2A, NFIA, FOSL2, DLX6, CITED2, COL1A1,
BCL11A, WNT5A, DPYSL2, VCAN, INSM1, EDN1, CACNA1A, ADAMTS1, TGFB2, TNFAIP3, NPRL3, LEF1, PMEPA1, CADPS2, VSIG2, ONECUT2, PLPPR3, MKI67, DLX3, RHOB, ALDH1A3, CCND2, ENC1, PGF, LHX6,
MN1, FSCN1, RGS16, BCL6, PRSS23, NR4A3, ZFHX3, EBF1, SMIM29, SPRY4, MEIS1, NOG, HMGA2, FOXG1, SLIT2, SIX1, EPHA4, PRDM1, TXNIP, PITX2, SNAI2, CHAC1, HBEGF, LAMC2, KLF6,
TRIB1, DKK1, SATB2, PLXNA2, EGLN3, BMP4, RRM2, ISL1, EPAS1, FZD9, CYP26B1, SHISA2, CCND1, UBA2, CDH2, EPHA2, CDKN1C, SFRP1, HMOX1, RUNX1, TBX3, MLF2, BAMBI, ITGA6, SNAI1,
KLF10, ARL4C, MECOM, STC2, NFIB, TBX2, CHD6, ATOH8, GAS1, KIF26B, SEMA3C, PMAIP1, SERPINE2, LOXL2, CXXC1, IRS2, ZIC1, MAFF, GAP43, FN1, PENK, TUBB3, EN1, CXCL10, LIF,
SP8, RGS2, GEM, PCDH7, FOXQ1, TGFBI, PTX3, NRP1, GBX2, IER5, UNC5B, SOCS2, PTHLH, MAF, BCL11B, FANCA, CDCA7, DHRS3, TFAP2C, SPRY2, SHOX2, VGF, ANK1, SEMA3A, COL12A1,
FLRT2, GPNMB, RASD1, EOMES, NRN1, EFNA2, CEBPB, HSPB1, SMAD6, TRIB2, NPNT, FGFR3, CDH19, SPRY1, SPHK1, CXCL14, COL2A1, SOCS3, INHBB, ARID5B, OTX1, ZFP36L1, CD44, ERRFI1, NPTX2,
PLK2, LGALSL, HSPB8, EMP1, PLXNA1, GATA6, BACH2, CAMK2N1, VEGFA, PCDHB16, KCNMA1, NEFL, FHL2, CXCL12, SLC7A5, CREB5, TSC22D3, CRABP2, CAV1, RBM24, ZFP36, LFNG, IGFBP2, AKAP12, FGFR1,
LONP1, LOX, NCKAP5, IRS1, PRRX1, CDKN2B, CNTN1, FJX1, HAS2, NDRG1, FZD7, CDH11, ZFHX4, VIM, DACH1, HOXC13, ACKR3, NFIX, ETV1, EFNA5, CRLF1, ETV5, PPARG, MGLL

Transcription factor: DLX2 (distal-less homeobox 2)
